Organism: Arabidopsis thaliana
Source: Gene Ontology annotations
Aspect: biological process
Evidence codes: IBA biological aspect of ancestor

Genes annotated directly: involved in, IBA (11):
AT1G26530 AT2G37990 AT2G46230 AT3G24080 AT3G53890 AT5G22100 AT5G27700 EMB2271 POP1 PUM23 YAO

GO term: endonucleolytic cleavage in ITS1 to separate SSU-rRNA from 5.8S rRNA and LSU-rRNA from tricistronic rRNA transcript (SSU-rRNA, 5.8S rRNA, LSU-rRNA)
Endonucleolytic cleavage between the SSU-rRNA and the 5.8S rRNA of an rRNA molecule originally produced as a tricistronic rRNA transcript that contained the Small SubUnit (SSU) rRNA, the 5.8S rRNA, and the Large SubUnit (LSU) rRNA, in that order, from 5' to 3' along the primary transcript.
Identifier: GO:0000447
Parent terms: is a endonucleolytic cleavage of tricistronic rRNA transcript (SSU-rRNA, 5.8S rRNA, LSU-rRNA); part of maturation of SSU-rRNA from tricistronic rRNA transcript (SSU-rRNA, 5.8S rRNA, LSU-rRNA); part of maturation of 5.8S rRNA from tricistronic rRNA transcript (SSU-rRNA, 5.8S rRNA, LSU-rRNA)
